microRNA set: CEP112
Species: Homo sapiens
Database: miEAA, miRTarBase mature

microRNAs (1):
- hsa-miR-331-3p
